# cardiac vascular smooth muscle cell development

Organism: Homo sapiens
Source: miEAA, miRPathDB GO Biological process mature

microRNAs (6):
- hsa-miR-101-3p
- hsa-miR-181a-5p
- hsa-miR-200b-3p
- hsa-miR-200c-3p
- hsa-miR-296-5p
- hsa-miR-410-3p
